Relations of Homo sapiens SNRNP70 in curated interaction databases, through Pathway Commons (part 2 of 2)

SNRNP70 interacts with NONO (BioGRID) [PMID 29802200]; NOP10 (IntAct/BioGRID) [PMID 28514442, 29802200, 33961781]; NOP14 (BioGRID) [PMID 29802200]; NOP2 (BioGRID) [PMID 29802200]; NOP56 (BioGRID) [PMID 29802200]; NOP58 (BioGRID) [PMID 29802200]; NPM1 (IntAct/BioGRID) [PMID 28877994, 29802200, 30532072]; NR2C2 (BioGRID) [PMID 30463901]; NRBP2 (BioGRID) [PMID 29802200]; NSF (IntAct) [PMID 28877994]; NSUN2 (BioGRID) [PMID 29802200]; NTRK1 (BioGRID) [PMID 25921289]; NUDC (IntAct) [PMID 28877994]; NUDT16L1 (BioGRID) [PMID 29802200]; NUDT21 (BioGRID/HPRD) [PMID 14561889, 29802200]; NUFIP2 (IntAct) [PMID 28877994]; NUMB (IntAct) [PMID 28877994]; NUPR1 (BioGRID) [PMID 32780723]; NWD1 (IntAct) [PMID 28877994]; NXF1 (BioGRID) [PMID 29802200]; OAS1 (IntAct) [PMID 28877994]; OASL (IntAct/BioGRID) [PMID 30833792]; OAT (IntAct/BioGRID) [PMID 28877994, 29802200]; OBI1 (IntAct) [PMID 31413325]; OBSL1 (BioGRID) [PMID 24711643].
SNRNP70 interacts with OCLN (IntAct) [PMID 28877994]; OCRL (IntAct) [PMID 28877994]; ODF2 (IntAct) [PMID 35709258]; OGT (IntAct/BioGRID) [PMID 28877994, 32994395]; OLA1 (IntAct/BioGRID) [PMID 28877994, 29802200]; OPTN (BioGRID) [PMID 33545068]; OSBPL8 (IntAct) [PMID 28877994]; P4HA1 (BioGRID) [PMID 29802200]; P4HB (IntAct) [PMID 28877994]; PA2G4 (IntAct) [PMID 28877994]; PABPC1 (IntAct/BioGRID) [PMID 28514442, 28877994, 29802200]; PABPC4 (BioGRID) [PMID 29802200]; PABPN1 (BioGRID) [PMID 29802200]; PACSIN1 (IntAct) [PMID 31413325]; PACSIN2 (IntAct) [PMID 28877994]; PAICS (IntAct) [PMID 28877994]; PAIP1 (BioGRID) [PMID 29802200]; PAK1IP1 (BioGRID) [PMID 29802200]; PALM (IntAct) [PMID 28877994]; PALM2AKAP2 (IntAct) [PMID 28877994]; PALM3 (IntAct) [PMID 28877994]; PALS1 (IntAct) [PMID 28877994]; PAN2 (BioGRID) [PMID 23398456]; PATL1 (IntAct) [PMID 28877994]; PAWR (IntAct) [PMID 28877994].
SNRNP70 interacts with PAX5 (BioGRID) [PMID 28514442]; PAXBP1 (BioGRID) [PMID 29802200]; PAXIP1 (BioGRID) [PMID 22990118]; PBXIP1 (IntAct) [PMID 28877994]; PCBP1 (IntAct/BioGRID) [PMID 28877994, 29802200]; PCBP2 (IntAct) [PMID 28877994]; PCNA (IntAct) [PMID 28877994]; PCYT1A (IntAct) [PMID 28877994]; PDE9A (IntAct) [PMID 35914814]; PDHA1 (IntAct) [PMID 28877994]; PDLIM1 (IntAct) [PMID 28877994]; PDLIM2 (IntAct) [PMID 28877994]; PES1 (BioGRID) [PMID 29802200]; PFN2 (BioGRID) [PMID 24981860]; PGAM5 (BioGRID) [PMID 29802200]; PGD (IntAct) [PMID 28877994]; PGK1 (IntAct) [PMID 28877994]; PHAX (IntAct/BioGRID) [PMID 28514442, 29802200, 33961781]; PHB1 (BioGRID) [PMID 27025967]; PHB2 (IntAct) [PMID 28877994]; PHF5A (BioGRID) [PMID 29802200]; PHF6 (BioGRID) [PMID 29802200]; PHGDH (IntAct) [PMID 28877994]; PICALM (IntAct) [PMID 28877994, 31413325]; PICK1 (IntAct) [PMID 31413325].
SNRNP70 interacts with PIGP (IntAct) [PMID 35914814]; PIK3C2A (IntAct) [PMID 28877994]; PINX1 (IntAct/BioGRID) [PMID 28514442]; PIP5K1A (BioGRID) [PMID 29802200]; PKP2 (BioGRID) [PMID 29802200]; PLBD1 (IntAct) [PMID 28877994]; PLEKHA4 (BioGRID) [PMID 31091453]; PLEKHA7 (IntAct) [PMID 28877994]; PLEKHG3 (IntAct/BioGRID) [PMID 28877994, 32203420]; PLEKHG7 (BioGRID) [PMID 32203420]; PLIN3 (IntAct) [PMID 28877994]; PLOD1 (BioGRID) [PMID 29802200]; PLRG1 (BioGRID) [PMID 29802200]; PLS1 (IntAct) [PMID 28877994]; PLS3 (IntAct) [PMID 28877994]; PML (BioGRID) [PMID 30532072]; PNN (IntAct/BioGRID) [PMID 28877994, 29802200]; POLDIP2 (IntAct) [PMID 28877994]; POLR2A (BioGRID) [PMID 29884807]; POLR2L (BioGRID) [PMID 29802200]; POLRMT (BioGRID) [PMID 29802200]; PON2 (IntAct) [PMID 28877994]; POP1 (IntAct/BioGRID) [PMID 28514442, 29802200]; POTEE (IntAct) [PMID 28877994]; PPA1 (IntAct) [PMID 28877994].
SNRNP70 interacts with PPAN (BioGRID) [PMID 29802200]; PPHLN1 (BioGRID) [PMID 29802200]; PPIG (BioGRID) [PMID 29802200]; PPIH (BioGRID) [PMID 29802200]; PPL (IntAct) [PMID 28877994]; PPM1G (IntAct/DIP) [PMID 17572683]; PPME1 (IntAct) [PMID 28877994]; PPP1CA (IntAct) [PMID 28877994]; PPP1CB (IntAct) [PMID 28877994]; PPP1CC (BioGRID) [PMID 29802200]; PPP1R12A (IntAct/BioGRID) [PMID 28877994, 35831314]; PPP1R9B (IntAct) [PMID 28877994]; PPP2CB (IntAct) [PMID 28877994]; PPP2R1A (IntAct) [PMID 28877994]; PPP2R5A (BioGRID) [PMID 29802200]; PRC1 (BioGRID) [PMID 31586073]; PRKACA (IntAct) [PMID 28877994]; PRKAG1 (IntAct) [PMID 28877994]; PRKD2 (IntAct/BioGRID) [PMID 15231748]; PRKN (BioGRID) [PMID 35256949, 35509820, 35987950]; PRKRA (BioGRID) [PMID 29802200]; PRMT1 (IntAct/BioGRID) [PMID 26344197, 28877994]; PRMT5 (IntAct/BioGRID) [PMID 22365833, 28877994]; PROCR (IntAct) [PMID 28877994]; PRP4K (BioGRID) [PMID 29802200].
SNRNP70 interacts with PRPF19 (BioGRID) [PMID 22939629, 26344197, 29802200]; PRPF3 (BioGRID/HPRD) [PMID 12456665, 26344197, 29802200]; PRPF31 (BioGRID) [PMID 29802200]; PRPF38A (BioGRID) [PMID 29802200]; PRPF38B (BioGRID) [PMID 29802200]; PRPF4 (BioGRID) [PMID 29802200]; PRPF40A (IntAct/BioGRID/HPRD) [PMID 15231748, 26344197, 29802200, 35831314]; PRPF6 (BioGRID) [PMID 29802200, 34133714]; PRPF8 (BioGRID) [PMID 22939629, 26344197, 29802200]; PRPS1 (BioGRID) [PMID 29802200]; PRPSAP2 (IntAct) [PMID 28877994]; PRRC2A (IntAct/BioGRID) [PMID 28514442, 29802200]; PRRC2C (IntAct/BioGRID) [PMID 28514442, 29802200]; PRSS8 (IntAct) [PMID 28877994]; PSIP1 (BioGRID) [PMID 29802200]; PSMC5 (IntAct) [PMID 28877994]; PSMC6 (IntAct) [PMID 28877994]; PSMD11 (IntAct) [PMID 28877994]; PSMD13 (IntAct) [PMID 28877994]; PSMD6 (IntAct) [PMID 28877994]; PSMD7 (IntAct) [PMID 28877994]; PSMG1 (IntAct) [PMID 35914814]; PTBP1 (IntAct/BioGRID) [PMID 28877994, 29802200]; PTCD3 (IntAct/BioGRID) [PMID 28514442, 29802200, 33961781]; PTRH2 (BioGRID) [PMID 29802200].
SNRNP70 interacts with PUF60 (BioGRID) [PMID 29802200]; PUM1 (BioGRID) [PMID 29802200]; PUM2 (BioGRID) [PMID 29802200]; PURA (IntAct/BioGRID) [PMID 28877994, 29802200]; PURB (BioGRID) [PMID 29802200]; PWP1 (BioGRID) [PMID 29802200]; PYGB (BioGRID) [PMID 29802200]; PYHIN1 (BioGRID) [PMID 28077445]; PYM1 (BioGRID) [PMID 29802200]; QARS1 (IntAct) [PMID 28877994]; QKI (BioGRID) [PMID 29802200]; QPRT (IntAct) [PMID 28877994]; RAB3GAP1 (BioGRID) [PMID 35831314]; RAB3GAP2 (BioGRID) [PMID 35831314]; RABL6 (BioGRID) [PMID 35831314]; RACK1 (BioGRID) [PMID 29802200]; RAE1 (IntAct) [PMID 28877994]; RAF1 (BioGRID) [PMID 36244648]; RAI14 (IntAct/BioGRID) [PMID 28877994, 29802200]; RALBP1 (IntAct) [PMID 28877994]; RALY (IntAct/BioGRID) [PMID 28514442, 28877994, 29802200]; RANBP2 (BioGRID) [PMID 35831314]; RARA (BioGRID) [PMID 29802200, 30532072]; RARS1 (IntAct) [PMID 28877994]; RASGRF1 (IntAct/BioGRID) [PMID 21988832].
SNRNP70 interacts with RBBP5 (IntAct) [PMID 28877994]; RBBP6 (BioGRID) [PMID 29802200]; RBM10 (BioGRID) [PMID 29802200]; RBM11 (IntAct) [PMID 35914814]; RBM15 (BioGRID) [PMID 29802200]; RBM15B (BioGRID) [PMID 29802200]; RBM17 (BioGRID) [PMID 29802200]; RBM25 (BioGRID) [PMID 29802200, 35831314]; RBM26 (BioGRID) [PMID 29802200]; RBM27 (BioGRID) [PMID 29802200]; RBM28 (BioGRID) [PMID 29802200]; RBM3 (BioGRID) [PMID 29802200]; RBM34 (BioGRID) [PMID 29802200]; RBM39 (BioGRID) [PMID 26344197, 29802200]; RBM4 (IntAct/BioGRID) [PMID 28877994, 29802200]; RBM42 (BioGRID) [PMID 29802200]; RBM8A (BioGRID) [PMID 29802200]; RBMS1 (BioGRID) [PMID 29802200]; RBMX (IntAct/BioGRID) [PMID 28514442, 29802200]; RBMXL1 (IntAct/BioGRID) [PMID 28514442, 29802200, 33961781]; RC3H1 (BioGRID) [PMID 30209976]; RC3H2 (BioGRID) [PMID 30209976]; RCC2 (BioGRID) [PMID 29802200]; RCN1 (IntAct) [PMID 28877994]; RDX (IntAct) [PMID 28877994].
SNRNP70 interacts with RECQL4 (BioGRID) [PMID 29229926]; RELA (IntAct/BioGRID) [PMID 21988832]; REPS1 (IntAct) [PMID 28877994]; RFC1 (BioGRID) [PMID 29802200]; RFC2 (BioGRID) [PMID 29802200]; RFC3 (BioGRID) [PMID 29802200]; RFC4 (IntAct/BioGRID) [PMID 28877994, 29802200]; RFC5 (BioGRID) [PMID 29802200]; RIN3 (IntAct) [PMID 31413325]; RIOK1 (BioGRID) [PMID 21081503]; RIPPLY3 (IntAct) [PMID 35914814]; RNF11 (IntAct/BioGRID/HPRD) [PMID 15231748]; RNF113A (BioGRID) [PMID 35819319]; RNF2 (BioGRID) [PMID 24457600]; RNH1 (IntAct/BioGRID) [PMID 28877994, 35831314]; RNPC3 (BioGRID) [PMID 29802200]; RNPS1 (IntAct/BioGRID) [PMID 17353931, 26344197, 26496610, 28514442, 29802200, 33961781]; RNU1-1 (BioGRID) [PMID 31805275]; RO60 (BioGRID) [PMID 29802200]; RP2 (IntAct) [PMID 28877994]; RPAP1 (BioGRID) [PMID 29802200]; RPF2 (BioGRID) [PMID 29802200]; RPL10 (BioGRID) [PMID 29802200]; RPL10A (BioGRID) [PMID 29802200]; RPL11 (BioGRID) [PMID 29802200].
SNRNP70 interacts with RPL12 (BioGRID) [PMID 29802200]; RPL13 (BioGRID) [PMID 29802200]; RPL13A (BioGRID) [PMID 29802200]; RPL14 (BioGRID) [PMID 29802200]; RPL15 (BioGRID) [PMID 29802200]; RPL17 (BioGRID) [PMID 29802200]; RPL18 (BioGRID) [PMID 29802200]; RPL18A (BioGRID) [PMID 29802200]; RPL19 (BioGRID) [PMID 29802200]; RPL21 (BioGRID) [PMID 29802200]; RPL22 (BioGRID) [PMID 29802200]; RPL23 (BioGRID) [PMID 29802200]; RPL23A (BioGRID) [PMID 29802200]; RPL24 (BioGRID) [PMID 29802200]; RPL26 (IntAct/BioGRID) [PMID 28514442, 29802200]; RPL26L1 (BioGRID) [PMID 29802200]; RPL27 (BioGRID) [PMID 29802200]; RPL27A (BioGRID) [PMID 29802200]; RPL28 (BioGRID) [PMID 29802200]; RPL29 (BioGRID) [PMID 29802200]; RPL3 (BioGRID) [PMID 29802200]; RPL30 (BioGRID) [PMID 29802200]; RPL31 (BioGRID) [PMID 29802200, 35831314]; RPL32 (BioGRID) [PMID 29802200]; RPL34 (BioGRID) [PMID 29802200].
SNRNP70 interacts with RPL35 (BioGRID) [PMID 29802200]; RPL35A (BioGRID) [PMID 29802200]; RPL36 (BioGRID) [PMID 29802200]; RPL36A (BioGRID) [PMID 29802200]; RPL36AL (BioGRID) [PMID 29802200]; RPL37 (BioGRID) [PMID 29802200]; RPL37A (BioGRID) [PMID 29802200]; RPL4 (IntAct/BioGRID) [PMID 28877994, 29802200]; RPL5 (IntAct/BioGRID) [PMID 28877994, 29802200]; RPL6 (IntAct/BioGRID) [PMID 28877994, 29802200]; RPL7 (BioGRID) [PMID 29802200]; RPL7A (BioGRID) [PMID 29802200]; RPL7L1 (BioGRID) [PMID 29802200]; RPL8 (BioGRID) [PMID 29802200]; RPL9 (BioGRID) [PMID 29802200]; RPL9P7 (BioGRID) [PMID 29802200]; RPL9P8 (BioGRID) [PMID 29802200]; RPLP0 (IntAct/BioGRID) [PMID 28877994, 29802200]; RPLP1 (BioGRID) [PMID 29802200]; RPLP2 (BioGRID) [PMID 29802200]; RPN1 (IntAct) [PMID 28877994]; RPP30 (BioGRID) [PMID 29802200]; RPP40 (IntAct/BioGRID) [PMID 28514442]; RPRD1B (IntAct) [PMID 28877994]; RPS10 (BioGRID) [PMID 29802200].
SNRNP70 interacts with RPS11 (BioGRID) [PMID 29802200]; RPS12 (BioGRID) [PMID 29802200]; RPS13 (BioGRID) [PMID 29802200]; RPS14 (BioGRID) [PMID 29802200]; RPS15 (BioGRID) [PMID 29802200]; RPS15A (BioGRID) [PMID 29802200]; RPS16 (BioGRID) [PMID 29802200]; RPS17 (BioGRID) [PMID 29802200]; RPS18 (BioGRID) [PMID 29802200]; RPS19 (BioGRID) [PMID 29802200, 35831314]; RPS2 (BioGRID) [PMID 29802200]; RPS20 (BioGRID) [PMID 29802200]; RPS21 (BioGRID) [PMID 29802200]; RPS23 (BioGRID) [PMID 29802200]; RPS24 (BioGRID) [PMID 29802200]; RPS25 (BioGRID) [PMID 29802200]; RPS26 (BioGRID) [PMID 29802200]; RPS27 (BioGRID) [PMID 29802200]; RPS27L (BioGRID) [PMID 29802200]; RPS28 (BioGRID) [PMID 29802200]; RPS29 (BioGRID) [PMID 29802200]; RPS3 (BioGRID) [PMID 29802200]; RPS3A (BioGRID) [PMID 29802200]; RPS4X (BioGRID) [PMID 29802200]; RPS5 (BioGRID) [PMID 29802200].
SNRNP70 interacts with RPS6 (BioGRID) [PMID 29802200]; RPS7 (BioGRID) [PMID 29802200]; RPS8 (BioGRID) [PMID 29802200]; RPS9 (BioGRID) [PMID 29802200]; RPSA (IntAct/BioGRID) [PMID 28877994, 29802200]; RPUSD3 (BioGRID) [PMID 29802200]; RRBP1 (IntAct) [PMID 28877994]; RRP12 (BioGRID) [PMID 29802200]; RRP15 (BioGRID) [PMID 29802200]; RRP1B (BioGRID) [PMID 29802200]; RRP8 (BioGRID) [PMID 29802200]; RRS1 (BioGRID) [PMID 29802200]; RSBN1L (BioGRID) [PMID 29802200]; RSL1D1 (BioGRID) [PMID 29802200]; RSPH1 (IntAct) [PMID 35914814]; RSPRY1 (IntAct) [PMID 28877994]; RSRC1 (BioGRID) [PMID 29802200]; RSRC2 (BioGRID) [PMID 29802200]; RTCA (BioGRID) [PMID 29802200]; RTCB (BioGRID) [PMID 29802200]; RTF2 (IntAct) [PMID 28877994]; RUNX1 (IntAct/BioGRID) [PMID 28533407, 35914814]; RUVBL1 (BioGRID) [PMID 29802200]; SAFB (IntAct/BioGRID) [PMID 28877994, 29802200]; SAFB2 (BioGRID) [PMID 29802200].
SNRNP70 interacts with SAMD4B (BioGRID) [PMID 29802200]; SAP18 (BioGRID) [PMID 29802200]; SAP30BP (BioGRID) [PMID 29802200]; SART1 (BioGRID) [PMID 29802200]; SCAF1 (IntAct/BioGRID) [PMID 28514442, 33961781]; SCAF11 (IntAct/BioGRID/HPRD) [PMID 9447963, 28514442]; SCAF4 (BioGRID) [PMID 29802200]; SCD (BioGRID) [PMID 29802200]; SDAD1 (BioGRID) [PMID 29802200]; SDC4 (IntAct) [PMID 28877994]; SEC13 (IntAct) [PMID 28877994]; SEC23A (IntAct) [PMID 28877994]; SEC23B (IntAct) [PMID 28877994]; SEC24C (IntAct) [PMID 28877994]; SEH1L (IntAct) [PMID 28877994]; SEMA7A (IntAct) [PMID 28877994]; SEPHS1 (IntAct) [PMID 28877994]; SEPTIN2 (IntAct) [PMID 28877994]; SEPTIN7 (IntAct) [PMID 28877994]; SERBP1 (BioGRID) [PMID 29802200]; SERPINB1 (IntAct) [PMID 28877994]; SERPINH1 (IntAct) [PMID 28877994]; SET (IntAct) [PMID 28877994]; SETD1A (IntAct) [PMID 28877994]; SF1 (IntAct) [PMID 26420826, 28877994].
SNRNP70 interacts with SF3A1 (BioGRID) [PMID 35831314]; SF3A2 (IntAct/BioGRID/HPRD) [PMID 9016565, 17332742, 35831314]; SF3A3 (BioGRID) [PMID 22939629, 26344197, 35831314]; SF3B2 (BioGRID) [PMID 29802200, 35831314]; SF3B4 (BioGRID/HPRD) [PMID 11500380, 29802200, 35831314]; SF3B5 (BioGRID) [PMID 29802200]; SFPQ (IntAct/BioGRID) [PMID 11514619, 28877994, 29802200]; SFSWAP (BioGRID) [PMID 29802200]; SGF29 (IntAct) [PMID 28877994]; SGPL1 (BioGRID) [PMID 29802200]; SGTA (IntAct) [PMID 28877994]; SH3GL1 (IntAct) [PMID 28877994]; SH3KBP1 (IntAct) [PMID 28877994]; SHBG (BioGRID) [PMID 15862967]; SHKBP1 (IntAct) [PMID 28877994]; SIPA1L3 (IntAct) [PMID 28877994]; SIRT6 (BioGRID) [PMID 34244565]; SIRT7 (BioGRID) [PMID 22586326]; SKA3 (BioGRID) [PMID 33106477]; SKIL (IntAct/BioGRID/HPRD) [PMID 15231748]; SKP1 (BioGRID) [PMID 11850407]; SLBP (IntAct/BioGRID) [PMID 28877994, 29802200]; SLC25A6 (BioGRID) [PMID 29802200]; SLC2A1 (IntAct) [PMID 28877994]; SLC2A3 (IntAct) [PMID 28877994].
SNRNP70 interacts with SLC3A2 (IntAct) [PMID 28877994]; SLFN11 (BioGRID) [PMID 33863777]; SLIRP (BioGRID) [PMID 22939629]; SLTM (IntAct/BioGRID) [PMID 28514442, 29802200]; SMAD1 (IntAct/BioGRID/HPRD) [PMID 15231748]; SMAD2 (IntAct/BioGRID/HPRD) [PMID 15231748]; SMAD3 (IntAct/BioGRID/HPRD) [PMID 15231748]; SMAD4 (IntAct/BioGRID/HPRD) [PMID 15231748]; SMAD5 (IntAct/BioGRID/HPRD) [PMID 15231748]; SMAD9 (IntAct/BioGRID/HPRD) [PMID 15231748]; SMARCA4 (BioGRID) [PMID 35831314]; SMARCA5 (BioGRID) [PMID 35831314]; SMARCC1 (BioGRID) [PMID 35831314]; SMARCC2 (BioGRID) [PMID 35831314]; SMN1 (IntAct/DIP/BioGRID) [PMID 19928837, 24981860, 26828962, 28514442, 28877994, 29802200 and 2 more]; SMN2 (IntAct/DIP/BioGRID) [PMID 19928837, 24981860, 26828962, 28514442, 28877994, 29802200 and 2 more]; SMPDL3B (IntAct) [PMID 28877994]; SMTN (IntAct) [PMID 28877994]; SMU1 (BioGRID) [PMID 29802200]; SMURF1 (BioGRID) [PMID 34662580]; SMURF2 (IntAct/BioGRID/HPRD) [PMID 15231748]; SNAI1 (BioGRID) [PMID 29331416]; SND1 (BioGRID) [PMID 29802200]; SNIP1 (BioGRID) [PMID 29802200, 30404004]; SNRNP200 (BioGRID) [PMID 22939629, 29802200, 35831314].
SNRNP70 interacts with SNRNP35 (BioGRID) [PMID 29802200]; SNRNP40 (BioGRID) [PMID 29802200]; SNRPA (IntAct/BioGRID) [PMID 28514442, 29802200, 33961781, 35271311, 35831314]; SNRPA1 (IntAct/BioGRID) [PMID 28514442, 29802200]; SNRPB (IntAct/DIP/BioGRID) [PMID 19325628, 26828962, 28514442, 33961781, 35271311, 35831314]; SNRPB2 (IntAct/BioGRID/HPRD) [PMID 9016565, 26344197, 28514442, 29802200, 33961781, 35271311]; SNRPC (IntAct/DIP/BioGRID/HPRD) [PMID 9826776, 19325628, 28514442, 29802200, 29884807, 33961781 and 1 more]; SNRPD1 (IntAct/DIP/BioGRID) [PMID 19325628, 22939629, 26344197, 26828962, 28514442, 29802200 and 2 more]; SNRPD2 (IntAct/DIP/BioGRID) [PMID 19325628, 22939629, 24981860, 26344197, 26828962, 28514442 and 4 more]; SNRPD3 (IntAct/DIP/BioGRID) [PMID 19325628, 22939629, 26344197, 26828962, 28514442, 29802200 and 2 more]; SNRPE (IntAct/DIP/BioGRID) [PMID 19325628, 22939629, 24981860, 26828962, 28514442, 29802200 and 2 more]; SNRPF (IntAct/DIP/BioGRID) [PMID 19325628, 24981860, 26828962, 28514442, 29802200, 33961781 and 1 more]; SNRPG (IntAct/DIP/BioGRID) [PMID 19325628, 26828962, 28514442, 29802200, 33961781]; SNRPGP15 (IntAct) [PMID 28514442]; SNRPN (IntAct/BioGRID/HPRD) [PMID 12456665, 28514442, 29802200, 33961781]; SNU13 (BioGRID) [PMID 29802200]; SNW1 (IntAct/BioGRID) [PMID 20467437, 28877994, 35831314]; SNX9 (IntAct) [PMID 28877994]; SON (BioGRID) [PMID 29802200]; SORBS1 (IntAct) [PMID 28877994]; SORBS2 (IntAct) [PMID 28877994]; SORBS3 (IntAct) [PMID 28877994]; SORD (IntAct) [PMID 28877994]; SP7 (IntAct/BioGRID) [PMID 35140242]; SPATC1L (IntAct) [PMID 35914814].
SNRNP70 interacts with SPECC1 (IntAct) [PMID 28877994]; SPECC1L (IntAct) [PMID 28877994]; SPINT1 (IntAct) [PMID 28877994]; SPOUT1 (IntAct/BioGRID) [PMID 28514442]; SPTAN1 (IntAct/BioGRID) [PMID 28877994, 29802200]; SPTBN1 (IntAct) [PMID 28877994]; SPTBN2 (BioGRID) [PMID 29802200]; SQSTM1 (IntAct) [PMID 28877994]; SRBD1 (BioGRID) [PMID 29802200]; SRC (IntAct) [PMID 28877994]; SREK1 (BioGRID) [PMID 29802200]; SRGAP1 (BioGRID) [PMID 32203420]; SRP14 (BioGRID) [PMID 29802200]; SRP9 (BioGRID) [PMID 29802200]; SRPK1 (IntAct/BioGRID/HPRD) [PMID 9472028, 12417631, 23602568, 29802200, 32707033, 33961781]; SRPK2 (IntAct/BioGRID) [PMID 9472028, 22365833, 23602568, 26167880, 28514442, 29802200 and 2 more]; SRPK3 (IntAct/BioGRID) [PMID 23602568, 32707033]; SRRM1 (BioGRID) [PMID 29802200, 35831314]; SRRM2 (IntAct/BioGRID) [PMID 28514442, 28877994, 29802200, 33961781, 35831314]; SRRM4 (IntAct/BioGRID) [PMID 32296183]; SRRT (IntAct/BioGRID) [PMID 28877994, 29802200]; SRSF1 (IntAct/BioGRID/HPRD) [PMID 9685421, 9799243, 18559666, 28514442, 29802200, 33961781]; SRSF10 (BIND/IntAct/BioGRID/HPRD) [PMID 14765198, 28514442, 29802200, 33961781]; SRSF11 (BioGRID) [PMID 26344197, 29802200]; SRSF12 (IntAct/BioGRID) [PMID 28514442, 29802200, 33961781].
SNRNP70 interacts with SRSF2 (IntAct/BioGRID/HPRD) [PMID 8261509, 18559666, 29802200]; SRSF3 (IntAct/BioGRID) [PMID 18559666, 26344197, 29802200]; SRSF4 (BioGRID) [PMID 29802200]; SRSF5 (BioGRID) [PMID 29802200]; SRSF6 (BioGRID) [PMID 29802200]; SRSF7 (BioGRID) [PMID 29802200]; SRSF8 (IntAct/BioGRID) [PMID 28514442, 29802200, 33961781]; SRSF9 (BioGRID) [PMID 22939629, 29802200]; SSB (IntAct/BioGRID) [PMID 28877994, 29802200]; SSR1 (IntAct) [PMID 28877994]; SSRP1 (BioGRID) [PMID 35271311]; STARD10 (IntAct) [PMID 28877994]; STAU1 (BioGRID) [PMID 29802200]; STOML2 (IntAct) [PMID 28877994]; STON2 (IntAct) [PMID 28877994]; STRAP (IntAct/BioGRID) [PMID 24981860, 28877994, 29802200, 33961781]; STRBP (IntAct/BioGRID) [PMID 28514442, 29802200]; STUB1 (IntAct) [PMID 28877994]; STX3 (IntAct) [PMID 28877994]; SUCLG1 (BioGRID) [PMID 29802200]; SUGP1 (IntAct) [PMID 28877994]; SUGT1 (IntAct) [PMID 28877994]; SUMO3 (IntAct) [PMID 35914814]; SUZ12 (BioGRID) [PMID 24457600]; SYMPK (BioGRID) [PMID 29802200].
SNRNP70 interacts with SYNCRIP (IntAct/BioGRID) [PMID 22939629, 28514442, 28877994, 29802200, 33961781]; SYNJ1 (IntAct) [PMID 28877994]; SYNPO (IntAct) [PMID 28877994]; TAF1 (BIND) [PMID 12808131]; TAF15 (BioGRID) [PMID 29802200, 29884807]; TALDO1 (IntAct) [PMID 28877994]; TARDBP (IntAct/BioGRID) [PMID 28877994, 29802200]; TARS2 (BioGRID) [PMID 29802200]; TBC1D2 (IntAct) [PMID 28877994]; TBC1D4 (IntAct) [PMID 28877994]; TBL1XR1 (IntAct) [PMID 28877994]; TBL2 (IntAct/BioGRID) [PMID 28877994, 29802200]; TCEA1 (IntAct) [PMID 28877994]; TCOF1 (IntAct) [PMID 28877994]; TECR (BioGRID) [PMID 29802200]; TEFM (BioGRID) [PMID 29802200]; TERF2 (BioGRID) [PMID 20811636]; TEX10 (BioGRID) [PMID 29802200]; TFAM (BioGRID) [PMID 29802200]; TFB1M (BioGRID) [PMID 29802200]; TFG (IntAct) [PMID 28877994]; TFIP11 (BioGRID) [PMID 26344197, 29802200, 35831314]; TFRC (IntAct) [PMID 28877994]; TGS1 (IntAct/BioGRID) [PMID 28514442, 33961781]; THG1L (IntAct) [PMID 28877994].
SNRNP70 interacts with THOC2 (BioGRID) [PMID 29802200]; THOC3 (BioGRID) [PMID 29802200]; THOC5 (BioGRID) [PMID 29802200]; THOC6 (IntAct/BioGRID) [PMID 28877994, 29802200]; THOC7 (BioGRID) [PMID 29802200]; THRAP3 (IntAct/BioGRID) [PMID 28514442, 29802200, 33961781]; TIA1 (IntAct) [PMID 12486009]; TIAL1 (BioGRID) [PMID 29802200]; TIAM1 (IntAct) [PMID 35914814]; TIMM13 (BioGRID) [PMID 29802200]; TIMM50 (IntAct/BioGRID) [PMID 28877994, 29802200]; TIPARP (BioGRID) [PMID 35439318]; TJP1 (IntAct) [PMID 28877994]; TJP2 (IntAct) [PMID 28877994]; TJP3 (IntAct) [PMID 28877994]; TMA16 (BioGRID) [PMID 29802200]; TMEM43 (IntAct) [PMID 28877994]; TMOD1 (IntAct) [PMID 28877994]; TMOD3 (IntAct/BioGRID) [PMID 28877994, 29802200]; TMPO (IntAct) [PMID 28877994]; TNIP2 (BioGRID) [PMID 27609421]; TNKS1BP1 (IntAct) [PMID 28877994]; TNPO2 (BioGRID) [PMID 35831314]; TNRC6A (IntAct) [PMID 28877994]; TNRC6B (IntAct) [PMID 28877994].
SNRNP70 interacts with TOE1 (IntAct/BioGRID) [PMID 28514442, 29802200, 33961781]; TOLLIP (BioGRID) [PMID 33545068]; TOM1 (IntAct) [PMID 28877994]; TOMM40 (IntAct) [PMID 28877994]; TOP1 (BioGRID) [PMID 12549820, 29802200, 35271311]; TOP2A (BioGRID) [PMID 29802200]; TOP2B (BioGRID) [PMID 29802200]; TP53 (BioGRID) [PMID 32807901]; TPM1 (IntAct) [PMID 28877994]; TPM3 (BioGRID) [PMID 29802200]; TPM4 (BioGRID) [PMID 22939629]; TPR (BioGRID) [PMID 35831314]; TRA2A (IntAct/BioGRID) [PMID 28514442, 29802200, 33961781]; TRA2B (IntAct/BioGRID) [PMID 28514442, 29802200, 33961781, 35831314]; TREM2 (IntAct) [PMID 31413325]; TRIM25 (BioGRID) [PMID 29802200]; TRIM28 (IntAct) [PMID 28877994]; TRIM31 (BioGRID) [PMID 34650049]; TRIM67 (BioGRID) [PMID 36215168]; TRIOBP (IntAct) [PMID 28877994]; TRMT10A (BioGRID) [PMID 35831314]; TRMT10C (BioGRID) [PMID 29802200]; TRMT1L (BioGRID) [PMID 29802200]; TRMT2A (BioGRID) [PMID 29802200]; TRUB2 (BioGRID) [PMID 29802200].
SNRNP70 interacts with TSR1 (BioGRID) [PMID 29802200]; TUBA1B (IntAct/BioGRID) [PMID 28877994, 29802200, 35831314]; TUBA1C (BioGRID) [PMID 29802200]; TUBAL3 (BioGRID) [PMID 29802200]; TUBB2B (BioGRID) [PMID 29802200]; TUBB3 (BioGRID) [PMID 29802200]; TUBB6 (BioGRID) [PMID 29802200]; TUFM (IntAct) [PMID 28877994]; TWF1 (IntAct) [PMID 28877994]; TWF2 (IntAct) [PMID 28877994]; TXN2 (BioGRID) [PMID 22939629]; TXNL4A (BioGRID) [PMID 29802200]; U2AF1 (BioGRID/HPRD) [PMID 9016565, 11500380, 29802200]; U2AF2 (BioGRID/HPRD) [PMID 9016565, 12456665, 22939629, 26641092, 29802200, 35831314]; U2SURP (BioGRID) [PMID 29802200]; UACA (IntAct) [PMID 28877994]; UBAC1 (IntAct) [PMID 31413325]; UBB (IntAct) [PMID 28877994]; UBE2O (BioGRID) [PMID 34921745, 36273042]; UBL4A (BioGRID) [PMID 23246001]; UBQLN1 (BioGRID) [PMID 22939629]; UBXN1 (IntAct) [PMID 28877994]; UFL1 (BioGRID) [PMID 32807901]; UNC45A (IntAct) [PMID 28877994]; UPF1 (IntAct/BioGRID) [PMID 28514442, 29802200, 33961781].
SNRNP70 interacts with UPF2 (BioGRID) [PMID 29802200, 35831314]; UPF3B (BioGRID) [PMID 29802200]; USP10 (BioGRID) [PMID 29802200]; USP15 (BioGRID) [PMID 35831314]; USP25 (IntAct) [PMID 35914814]; USP39 (BioGRID) [PMID 29802200]; USP5 (IntAct) [PMID 28877994]; USP7 (IntAct/BioGRID) [PMID 28877994, 36243803]; USP9X (BioGRID) [PMID 29802200]; VCAM1 (IntAct/BioGRID) [PMID 19738201, 22623428]; VCL (IntAct) [PMID 28877994]; VCP (IntAct/BioGRID) [PMID 28877994, 35831314]; VHL (BioGRID) [PMID 21942715]; VIL1 (IntAct) [PMID 28877994]; VIRMA (BioGRID) [PMID 29507755]; VPS26A (IntAct) [PMID 28877994]; VPS37B (IntAct) [PMID 28877994]; VPS4A (BioGRID) [PMID 29802200]; VTA1 (IntAct) [PMID 28877994]; WBP4 (IntAct/BioGRID) [PMID 16055720]; WDR1 (IntAct) [PMID 28877994]; WDR11 (BioGRID) [PMID 29802200]; WDR12 (BioGRID) [PMID 29802200]; WDR18 (IntAct) [PMID 28877994]; WDR33 (IntAct/BioGRID) [PMID 28514442, 29802200].
SNRNP70 interacts with WDR5 (IntAct) [PMID 28877994]; WDR77 (IntAct) [PMID 28877994]; WDR82 (IntAct/BioGRID) [PMID 28877994, 29802200]; WTAP (BioGRID) [PMID 29802200]; WWP2 (BioGRID) [PMID 31048545]; XAB2 (BioGRID) [PMID 29802200]; XPC (IntAct) [PMID 34591642]; XPO1 (BioGRID) [PMID 26673895]; XRCC1 (IntAct) [PMID 28877994]; XRCC3 (IntAct/BioGRID) [PMID 26496610]; XRCC5 (IntAct) [PMID 28877994]; XRCC6 (IntAct) [PMID 28877994]; XRN1 (IntAct) [PMID 28877994]; XRN2 (IntAct/BioGRID) [PMID 28877994, 29802200]; YAP1 (IntAct/BioGRID) [PMID 27684187, 28877994]; YARS2 (BioGRID) [PMID 29802200]; YBX1 (IntAct/BioGRID) [PMID 28877994, 29802200]; YBX3 (BioGRID) [PMID 29802200, 33961781]; YES1 (IntAct) [PMID 28877994]; YTHDC1 (IntAct/BioGRID) [PMID 28514442, 29802200, 33961781]; YTHDC2 (BioGRID) [PMID 29802200]; YTHDF1 (BioGRID) [PMID 29802200]; YTHDF2 (BioGRID) [PMID 29802200]; YTHDF3 (BioGRID) [PMID 29802200]; YWHAE (IntAct) [PMID 28877994].
SNRNP70 interacts with ZBED1 (IntAct) [PMID 28877994]; ZBTB2 (BioGRID) [PMID 33301849]; ZC3H11A (BioGRID) [PMID 29802200]; ZC3H13 (BioGRID) [PMID 29802200]; ZC3H14 (IntAct/BioGRID) [PMID 28514442, 29802200, 33961781]; ZC3H15 (BioGRID) [PMID 29802200]; ZC3H18 (BioGRID) [PMID 29298432, 29802200]; ZC3H4 (BioGRID) [PMID 29802200]; ZC3H8 (BioGRID) [PMID 29802200]; ZC3HAV1 (BioGRID) [PMID 29802200]; ZCCHC3 (IntAct/BioGRID) [PMID 28877994, 29802200]; ZCCHC8 (BioGRID) [PMID 29802200]; ZCRB1 (IntAct/BioGRID) [PMID 28514442, 29802200]; ZFR (BioGRID) [PMID 29802200, 33961781]; ZKSCAN8 (BioGRID) [PMID 29802200]; ZNF22 (BioGRID) [PMID 29802200]; ZNF326 (BioGRID) [PMID 29802200, 33961781]; ZNF48 (BioGRID) [PMID 29802200]; ZNF488 (BioGRID) [PMID 29802200]; ZNF629 (BioGRID) [PMID 29802200]; ZNF638 (BioGRID) [PMID 29802200]; ZNF703 (IntAct) [PMID 28877994]; ZNF768 (BioGRID) [PMID 29802200]; ZNF787 (BioGRID) [PMID 29802200]; ZRANB1 (BioGRID) [PMID 35944360].
SNRNP70 interacts with ZRANB2 (BioGRID/HPRD) [PMID 11448987, 29802200].
SNRNP70 is in a complex with ACIN1 (CORUM) [PMID 12226669]; ALYREF (CORUM) [PMID 12226669]; AQR (CORUM) [PMID 12226669]; BCAS2 (CORUM) [PMID 12226669]; BUD13 (CORUM) [PMID 12226669]; BUD31 (CORUM) [PMID 12226669]; CACTIN (CORUM) [PMID 12226669]; CD2BP2 (CORUM) [PMID 12226669]; CDC40 (CORUM) [PMID 12226669]; CDC5L (CORUM) [PMID 12226669]; CDK12 (CORUM) [PMID 12226669]; CFAP20 (CORUM) [PMID 12226669]; CIRBP (CORUM) [PMID 12226669]; CPSF6 (CORUM) [PMID 12226669]; CRNKL1 (CORUM) [PMID 12226669]; CTNNBL1 (CORUM) [PMID 12226669]; CWC15 (CORUM) [PMID 12226669]; CWC22 (CORUM) [PMID 12226669]; DDX17 (CORUM) [PMID 12226669]; DDX23 (CORUM) [PMID 12226669]; DDX39B (CORUM) [PMID 12226669]; DDX3X (CORUM) [PMID 12226669]; DDX41 (CORUM) [PMID 12226669]; DDX46 (CORUM) [PMID 12226669]; DDX5 (CORUM) [PMID 12226669].
SNRNP70 is in a complex with DHX15 (CORUM) [PMID 12226669]; DHX16 (CORUM) [PMID 12226669]; DHX38 (CORUM) [PMID 12226669]; DHX8 (CORUM) [PMID 12226669]; DHX9 (CORUM) [PMID 12226669]; DNAJC8 (CORUM) [PMID 12226669]; EFTUD2 (CORUM) [PMID 12226669]; EIF4A3 (CORUM) [PMID 12226669]; ESS2 (CORUM) [PMID 12226669]; HTATSF1 (CORUM) [PMID 12226669]; IGF2BP3 (CORUM) [PMID 12226669]; IK (CORUM) [PMID 12226669]; ISY1 (CORUM) [PMID 12226669]; LSM2 (CORUM) [PMID 12226669]; LSM3 (CORUM) [PMID 12226669]; LSM4 (CORUM) [PMID 12226669]; LSM6 (CORUM) [PMID 12226669]; LSM7 (CORUM) [PMID 12226669]; LUC7L3 (CORUM) [PMID 12226669]; MAGOH (CORUM) [PMID 12226669]; MFAP1 (CORUM) [PMID 12226669]; MOV10 (CORUM) [PMID 12226669]; MTREX (CORUM) [PMID 12226669]; NCBP1 (CORUM) [PMID 12226669]; NCBP2 (CORUM) [PMID 12226669].
SNRNP70 is in a complex with NUDT21 (CORUM) [PMID 12226669]; PABPC1 (CORUM) [PMID 12226669]; PAXBP1 (CORUM) [PMID 12226669]; PLRG1 (CORUM) [PMID 12226669]; PPIE (CORUM) [PMID 12226669]; PPIH (CORUM) [PMID 12226669]; PPIL1 (CORUM) [PMID 12226669]; PPIL2 (CORUM) [PMID 12226669]; PPIL3 (CORUM) [PMID 12226669]; PPM1G (CORUM) [PMID 12226669]; PPWD1 (CORUM) [PMID 12226669]; PRP4K (CORUM) [PMID 12226669]; PRPF18 (CORUM) [PMID 12226669]; PRPF19 (CORUM) [PMID 12226669]; PRPF3 (CORUM) [PMID 12226669]; PRPF31 (CORUM) [PMID 12226669]; PRPF4 (CORUM) [PMID 12226669]; PRPF40A (CORUM) [PMID 12226669]; PRPF6 (CORUM) [PMID 12226669]; PRPF8 (CORUM) [PMID 12226669]; PUF60 (CORUM) [PMID 12226669]; RBM15 (CORUM) [PMID 12226669]; RBM17 (CORUM) [PMID 12226669]; RBM22 (CORUM) [PMID 12226669]; RBM25 (CORUM) [PMID 12226669].
SNRNP70 is in a complex with RBM39 (CORUM) [PMID 12226669]; RBM8A (CORUM) [PMID 12226669]; RNPS1 (CORUM) [PMID 12226669]; SART1 (CORUM) [PMID 12226669]; SF1 (CORUM) [PMID 12226669]; SF3A1 (CORUM) [PMID 12226669]; SF3A2 (CORUM) [PMID 12226669]; SF3A3 (CORUM) [PMID 12226669]; SF3B1 (CORUM) [PMID 12226669]; SF3B2 (CORUM) [PMID 12226669]; SF3B3 (CORUM) [PMID 12226669]; SF3B4 (CORUM) [PMID 12226669]; SF3B6 (CORUM) [PMID 12226669]; SLU7 (CORUM) [PMID 12226669]; SMNDC1 (CORUM) [PMID 12226669]; SMU1 (CORUM) [PMID 12226669]; SNRNP200 (CORUM) [PMID 12226669]; SNRNP27 (CORUM) [PMID 12226669]; SNRNP40 (CORUM) [PMID 12226669]; SNRPA (IntAct/CORUM) [PMID 12226669, 14681455, 21113136, 30765414, 33677607]; SNRPA1 (CORUM) [PMID 10339552, 12226669]; SNRPB (IntAct/CORUM) [PMID 12226669, 14681455, 21113136, 30765414, 33677607]; SNRPB2 (CORUM) [PMID 12226669]; SNRPC (IntAct/CORUM) [PMID 12226669, 14681455, 21113136, 30765414, 33677607]; SNRPD1 (IntAct/CORUM) [PMID 12226669, 14681455, 21113136, 30765414, 33677607].
SNRNP70 is in a complex with SNRPD2 (IntAct/CORUM) [PMID 12226669, 14681455, 21113136, 30765414, 33677607]; SNRPD3 (IntAct/CORUM) [PMID 12226669, 14681455, 21113136, 30765414, 33677607]; SNRPE (IntAct/CORUM) [PMID 12226669, 14681455, 21113136, 30765414, 33677607]; SNRPF (IntAct/CORUM) [PMID 12226669, 14681455, 21113136, 30765414, 33677607]; SNRPG (IntAct/CORUM) [PMID 12226669, 14681455, 21113136, 30765414, 33677607]; SNU13 (CORUM) [PMID 12226669]; SNW1 (CORUM) [PMID 12226669]; SPEN (CORUM) [PMID 12226669]; SRRM1 (CORUM) [PMID 10339552, 12226669]; SRRM2 (CORUM) [PMID 10339552, 12226669]; SRRT (CORUM) [PMID 12226669]; SRSF1 (CORUM) [PMID 12226669]; SRSF11 (CORUM) [PMID 12226669]; SRSF2 (CORUM) [PMID 12226669]; SRSF3 (CORUM) [PMID 12226669]; SRSF4 (CORUM) [PMID 12226669]; SRSF5 (CORUM) [PMID 12226669]; SRSF6 (CORUM) [PMID 12226669]; SRSF7 (CORUM) [PMID 12226669]; SRSF9 (CORUM) [PMID 12226669]; SYF2 (CORUM) [PMID 12226669]; TCERG1 (CORUM) [PMID 12226669]; TFIP11 (CORUM) [PMID 12226669]; THOC1 (CORUM) [PMID 12226669]; THOC2 (CORUM) [PMID 12226669].
SNRNP70 is in a complex with THOC3 (CORUM) [PMID 12226669]; THOC5 (CORUM) [PMID 12226669]; THOC6 (CORUM) [PMID 12226669]; THOC7 (CORUM) [PMID 12226669]; TRA2B (CORUM) [PMID 10339552, 12226669]; TRIR (CORUM) [PMID 12226669]; TXNL4A (CORUM) [PMID 12226669]; U2AF1 (CORUM) [PMID 12226669]; U2AF2 (CORUM) [PMID 12226669]; U2SURP (CORUM) [PMID 12226669]; USP39 (CORUM) [PMID 12226669]; VIRMA (CORUM) [PMID 12226669]; WBP11 (CORUM) [PMID 12226669]; WTAP (CORUM) [PMID 12226669]; XAB2 (CORUM) [PMID 12226669]; ZNF207 (CORUM) [PMID 12226669].